microRNA set: G protein activity (GO:0003925)
Species: Mus musculus
Database: miEAA, GO Annotations indirect mature

microRNAs (31):
- mmu-miR-758-3p
- mmu-miR-297c-5p
- mmu-miR-9-5p
- mmu-miR-694
- mmu-miR-5135
- mmu-miR-335-5p
- mmu-miR-34b-5p
- mmu-miR-3473c
- mmu-miR-804
- mmu-miR-883a-3p
- mmu-miR-3471
- mmu-miR-665-3p
- mmu-miR-883b-3p
- mmu-miR-15a-5p
- mmu-miR-363-5p
- mmu-miR-1199-5p
- mmu-miR-3082-5p
- mmu-miR-297a-5p
- mmu-miR-876-5p
- mmu-miR-181a-5p
- mmu-miR-425-5p
- mmu-miR-124-3p
- mmu-miR-136-5p
- mmu-miR-1195
- mmu-miR-3089-5p
- mmu-miR-24-3p
- mmu-miR-139-5p
- mmu-miR-759
- mmu-miR-297b-5p
- mmu-miR-190a-5p
- mmu-miR-26a-5p
